microRNA set: granulocyte differentiation
Species: Homo sapiens
Database: miEAA, miRPathDB GO Biological process mature

microRNAs (6):
hsa-miR-101-3p, hsa-miR-223-3p, hsa-miR-144-5p, hsa-miR-138-5p, hsa-miR-9-5p, hsa-miR-27a-3p
